Gene list: acetyltransferase
Organism: Homo sapiens
Source: Harmonizome dataset Phosphosite Textmining Biological Term Annotations
Set type: biological term
Association: protein-biological term associations by occurrence of biological term in abstracts of publications describing phosphosite on protein
Measurement: association by text-mining

Genes (79):
- CREB1 (cAMP responsive element binding protein 1)
- MAPKAPK5 (MAPK activated protein kinase 5)
- STAT3 (signal transducer and activator of transcription 3)
- NFKBIA (NFKB inhibitor alpha)
- MAP2K3 (mitogen-activated protein kinase kinase 3)
- RELA (RELA proto-oncogene, NF-kB subunit)
- RAD17 (RAD17 checkpoint clamp loader component)
- TAB2 (TGF-beta activated kinase 1 (MAP3K7) binding protein 2)
- NRIP1 (nuclear receptor interacting protein 1)
- RB1 (RB transcriptional corepressor 1)
- TP53 (tumor protein p53)
- NPM1 (nucleophosmin 1)
- MAP2K6 (mitogen-activated protein kinase kinase 6)
- CEBPB (CCAAT enhancer binding protein beta)
- ETS2 (ETS proto-oncogene 2, transcription factor)
- IRF3 (interferon regulatory factor 3)
- GSK3B (glycogen synthase kinase 3 beta)
- PPARGC1A (PPARG coactivator 1 alpha)
- KAT2A (lysine acetyltransferase 2A)
- NRL (neural retina leucine zipper)
- RPS6KA5 (ribosomal protein S6 kinase A5)
- TAF7 (TATA-box binding protein associated factor 7)
- NCOA1 (nuclear receptor coactivator 1)
- SATB1 (SATB homeobox 1)
- BRCA2 (BRCA2 DNA repair associated)
- ABL1 (ABL proto-oncogene 1, non-receptor tyrosine kinase)
- CHEK2 (checkpoint kinase 2)
- H3-3B (H3.3 histone B)
- CREBBP (CREB binding lysine acetyltransferase)
- MAPK1 (mitogen-activated protein kinase 1)
- FOXM1 (forkhead box M1)
- FOXO1 (forkhead box O1)
- NCOA3 (nuclear receptor coactivator 3)
- CHAT (choline O-acetyltransferase)
- BRIP1 (BRCA1 interacting DNA helicase 1)
- KAT6A (lysine acetyltransferase 6A)
- POLR2A (RNA polymerase II subunit A)
- CDC25C (cell division cycle 25C)
- SMC3 (structural maintenance of chromosomes 3)
- LIFR (LIF receptor subunit alpha)
- MAPK8 (mitogen-activated protein kinase 8)
- IL6ST (interleukin 6 cytokine family signal transducer)
- AKT1 (AKT serine/threonine kinase 1)
- TCEAL1 (transcription elongation factor A like 1)
- PGR (progesterone receptor)
- KLF5 (KLF transcription factor 5)
- ATM (ATM serine/threonine kinase)
- PDHA2 (pyruvate dehydrogenase E1 subunit alpha 2)
- MYC (MYC proto-oncogene, bHLH transcription factor)
- CHEK1 (checkpoint kinase 1)
- KAT7 (lysine acetyltransferase 7)
- VHL (von Hippel-Lindau tumor suppressor)
- TERF2 (telomeric repeat binding factor 2)
- RPS6KA1 (ribosomal protein S6 kinase A1)
- KAT5 (lysine acetyltransferase 5)
- CDC6 (cell division cycle 6)
- ATF2 (activating transcription factor 2)
- ETS1 (ETS proto-oncogene 1, transcription factor)
- PDX1 (pancreatic and duodenal homeobox 1)
- H3C1 (H3 clustered histone 1)
- SIAH2 (siah E3 ubiquitin protein ligase 2)
- ESR1 (estrogen receptor 1)
- MAPK3 (mitogen-activated protein kinase 3)
- ORC2 (origin recognition complex subunit 2)
- CDK1 (cyclin dependent kinase 1)
- MAPK14 (mitogen-activated protein kinase 14)
- ESR2 (estrogen receptor 2)
- MYOCD (myocardin)
- PDHA1 (pyruvate dehydrogenase E1 subunit alpha 1)
- EP300 (EP300 lysine acetyltransferase)
- AANAT (aralkylamine N-acetyltransferase)
- APP (amyloid beta precursor protein)
- CDT1 (chromatin licensing and DNA replication factor 1)
- BAD (BCL2 associated agonist of cell death)
- RPS6KA3 (ribosomal protein S6 kinase A3)
- H2AX (H2A.X variant histone)
- NFE2 (nuclear factor, erythroid 2)
- JUNB (JunB proto-oncogene, AP-1 transcription factor subunit)
- H3-3A (H3.3 histone A)
